Organism: Homo sapiens
Source: LncTarD

Positively regulated targets (7):
- FOXF1 (forkhead box F1): Lung cancer, ceRNA(miR-424), tumorigenesis(-); PMID 29293945
- NPR3 (natriuretic peptide receptor 3): Hepatocellular carcinoma, ceRNA(miR-362-5p), p38/MAPK signaling pathway(-);cell viability(-);apoptosis process(+); PMID 32251605
- RUNX1 (RUNX family transcription factor 1): Prostate cancer, ceRNA(miR-18a-5p), cell proliferation(-);apoptosis process(+);cell invasion(-);cell migration(-); PMID 29465000
- TUBA1A (tubulin alpha 1a): Cervical cancer, ceRNA(miR-15a/b-5p), cancer progression(-);cell proliferation(-);cell invasion(-); PMID 32398968
- SETDB1 (SET domain bifurcated histone lysine methyltransferase 1): Cholangiocarcinoma, epigenetic regulation, cell proliferation(-);cell migration(-);cell invasion(-); PMID 30983519
- TIMP2 (TIMP metallopeptidase inhibitor 2): Non-small cell lung cancer, ceRNA(miR-761), cell migration(+);cell invasion(+);cell growth(+);colony formation(+); PMID 31545237
- VEGFA (vascular endothelial growth factor A): Diabetic retinopathy, cell proliferation(+);angiogenesis(+); PMID 30700211

Negatively regulated targets (9):
- ELAVL1 (ELAV like RNA binding protein 1): Myelogenous leukaemia, ceRNA(miR-184), chemoresistance(-);cell growth(-);apoptosis process(-); PMID 31180580
- ABCC1 (ATP binding cassette subfamily C member 1 (ABCC1 blood group)): Osteosarcoma, chemosensitivity(+); PMID 29069754
- BIRC5 (baculoviral IAP repeat containing 5): Cholangiocarcinoma, epigenetic regulation, cell proliferation(-);cell migration(-);cell invasion(-); PMID 30983519
- FN1 (fibronectin 1): Gastric cancer, cell metastasis(-);prognosis(-); PMID 25167886
- CTNNB1 (catenin beta 1): Idiopathic pulmonary fibrosis, transcriptional regulation, cell proliferation(+); PMID 34445242
- miR-761: Non-small cell lung cancer, sponge, cell growth(-);cell migration(-);cell invasion(-); PMID 30556873
- SOX4 (SRY-box transcription factor 4): Colon cancer, interact with protein, cell viability(-);cell invasion(-);epithelial to mesenchymal transition(-); PMID 31213846
- ABCB1 (ATP binding cassette subfamily B member 1): Osteosarcoma, chemosensitivity(+); PMID 29069754; Myelogenous leukaemia, ceRNA(miR-184), chemoresistance(-);cell growth(-);apoptosis process(-); PMID 31180580
- GPC3 (glypican 3): Hepatocellular carcinoma, DNA methylation, cell proliferation(+);cell invasion(+);cell migration(+); PMID 30573358

Targets reported both ways (2):
- MMP2 (matrix metallopeptidase 2): Osteosarcoma, cell invasion(+);cell migration(+); Gastric cancer, cell metastasis(-);prognosis(-); PMID 29104509, 25167886
- MMP9 (matrix metallopeptidase 9): Osteosarcoma, cell invasion(+);cell migration(+); Gastric cancer, cell metastasis(-);prognosis(-); PMID 29104509, 25167886

Targets, other relation (2):
- EZH2 (enhancer of zeste 2 polycomb repressive complex 2 subunit): Non-small cell lung cancer, interact with protein, cell metastasis(-);cell migration(-); PMID 27577075
- CSNK1E (casein kinase 1 epsilon): Prostate cancer, cell invasion(-); PMID 31539119

Regulator (lncRNA or gene): FENDRR (FOXF1 adjacent non-coding developmental regulatory RNA)
